yolk
Danio rerio, Alliance of Genome Resources curated wild-type expression

Giant syncytial uncleaved cell containing nutrient store for embryonic development in the form of semicrystalline phospholipoprotein and contained within yolk granules.

Identifier: ZFA:0000084
Synonyms: yolk cell
Parent terms: is a cell
Child terms with annotated genes: ball (43); extension (41)
Aspect: zebrafish anatomy

Genes expressed here (71):
- a2m2e (alpha-2-macroglobulin 2, member e): (Larval:Day 4, RNA in situ) PMID:19011686; (Larval:Protruding-mouth, RNA in situ) PMID:19011686
- adam8a (ADAM metallopeptidase domain 8a): (Pharyngula:Prim-25, RNA in situ) PMID:20605457
- agr2 (anterior gradient 2): (Segmentation:20-25 somites, RNA in situ) PMID:34962934
- aldob (aldolase, fructose-bisphosphate B): (Hatching:Long-pec, RNA in situ); (Segmentation:20-25 somites, RNA in situ)
- alg13 (ALG13 UDP-N-acetylglucosaminyltransferase subunit): (Blastula:512-cell, immunohistochemistry) PMID:21842534; (Cleavage:4-cell, immunohistochemistry) PMID:21842534; 9 more
- angptl2b (angiopoietin like 2b): (Segmentation:10-13 somites, RNA in situ) PMID:16894597; (Segmentation:5-9 somites, RNA in situ) PMID:16894597
- apoa4b.2 (apolipoprotein A4 b, tandem duplicate 2): (Larval:Protruding-mouth, RNA in situ); (Hatching:Long-pec, RNA in situ)
- apoc2 (apolipoprotein C2): (Hatching:Long-pec, RNA in situ) PMID:29615667
- atp1a1a.4 (ATPase Na+/K+ transporting subunit alpha 1a, tandem duplicate 4): (Pharyngula:Prim-15, RNA in situ) PMID:21262879; (Pharyngula:Prim-5, RNA in situ) PMID:21262879
- bcl2l10 (BCL2 like 10): (Gastrula:75%-epiboly, western) PMID:21571223; (Gastrula:50%-epiboly, western) PMID:21571223; 1 more
- bhmt (betaine--homocysteine S-methyltransferase): (Pharyngula:Prim-5, RNA in situ) PMID:21952238; (Segmentation:5-9 somites, RNA in situ) PMID:21952238
- ca15a (carbonic anhydrase XVa): (Hatching:Long-pec, RNA in situ) PMID:23565095
- ca2 (carbonic anhydrase 2): (Hatching:Long-pec, RNA in situ) PMID:23565095
- ces2a (carboxylesterase 2a): (Larval:Protruding-mouth, RNA in situ); (Hatching:Long-pec, RNA in situ)
- col12a1a (collagen, type XII, alpha 1a): (Pharyngula:Prim-5, RNA in situ) PMID:18983916
- cpsf6 (cleavage and polyadenylation specific factor 6): (Cleavage:4-cell, RNA in situ); (Cleavage:2-cell, RNA in situ); 1 more
- dazl (deleted in azoospermia like): (Cleavage:4-cell, RNA in situ) PMID:24967891; (Cleavage:4-cell, RNA in situ) PMID:26253407; 2 more
- ddx18 (DEAD-box helicase 18): (Hatching:Long-pec, RNA in situ) PMID:21653321
- ddx4 (DEAD-box helicase 4): (Cleavage:2-cell, western) PMID:10906476; (Cleavage:4-cell, western) PMID:10906476
- dio3a (iodothyronine deiodinase 3a): (Pharyngula:Prim-5, RNA in situ) PMID:25004091
- dio3b (iodothyronine deiodinase 3b): (Pharyngula:Prim-5, RNA in situ) PMID:25004091
- eef1a1l1 (eukaryotic translation elongation factor 1 alpha 1, like 1): (Larval:Protruding-mouth, RNA in situ); (Hatching:Long-pec, RNA in situ)
- exorh (extra-ocular rhodopsin): (Larval:Protruding-mouth, RNA in situ) PMID:16497800; (Larval:Day 4, RNA in situ) PMID:16497800
- fbp1b (fructose-bisphosphatase 1b): (Hatching:Long-pec, RNA in situ); (Larval:Protruding-mouth, RNA in situ)
- fgfbp1a (fibroblast growth factor binding protein 1a): (Hatching:Long-pec, RNA in situ) PMID:20396962; (Pharyngula:Prim-5, RNA in situ) PMID:20396962
- fn1a (fibronectin 1a): (Segmentation:20-25 somites, RNA in situ) PMID:23922799
- foxi3a (forkhead box I3a): (Segmentation:5-9 somites, RNA in situ) PMID:19268451
- gamt (guanidinoacetate N-methyltransferase): (Blastula:1k-cell, RNA in situ) PMID:17486546; (Blastula:Sphere, RNA in situ) PMID:17486546; 15 more
- gcm2 (GCM transcription factor 2): (Larval:Protruding-mouth, RNA in situ) PMID:15327784; (Pharyngula:Prim-25, RNA in situ) PMID:15327784; 3 more
- ghra (growth hormone receptor a): (Hatching:Long-pec, RNA in situ) PMID:20230916; (Segmentation:14-19 somites, RNA in situ) PMID:20230916; 1 more
- ghrb (growth hormone receptor b): (Pharyngula:Prim-15, RNA in situ) PMID:20230916; (Hatching:Long-pec, RNA in situ) PMID:20230916; 1 more
- glula (glutamate-ammonia ligase (glutamine synthase) a): (Hatching:Long-pec, RNA in situ)
- gpc1b (glypican 1b): (Segmentation:20-25 somites, RNA in situ) PMID:24244720
- grip2a (glutamate receptor interacting protein 2a): (Cleavage:2-cell, RNA in situ) PMID:24967891; (Blastula:Sphere, RNA in situ) PMID:24967891; 2 more
- ight (immunoglobulin heavy constant tau): (Segmentation:5-9 somites, immunohistochemistry) PMID:33858963; (Cleavage:4-cell, western) PMID:33858963; 1 more
- irf8 (interferon regulatory factor 8): (Segmentation:14-19 somites, RNA in situ) PMID:21079149
- jak2a (Janus kinase 2a): (Pharyngula:Prim-25, immunohistochemistry) PMID:19059211
- krt18b (keratin 18b): (Pharyngula:Prim-5, RNA in situ) PMID:19504456
- lcp1 (lymphocyte cytosolic protein 1 (L-plastin)): (Pharyngula:Prim-5, RNA in situ) PMID:19131555
- lurap1 (leucine rich adaptor protein 1): (Cleavage:2-cell, RNA in situ) PMID:29116181
- lyz (lysozyme): (Segmentation:26+ somites, RNA in situ) PMID:38829886; (Pharyngula:Prim-5, RNA in situ) PMID:11900976; 2 more
- mcoln1a (mucolipin TRP cation channel 1a): (Larval:Protruding-mouth, RNA in situ) PMID:23585356; (Larval:Day 4, RNA in situ) PMID:23585356
- mgaa (MAX dimerization protein MGA a): (Cleavage:64-cell, immunohistochemistry) PMID:24525188
- mpx (myeloid-specific peroxidase): (Pharyngula:Prim-5, RNA in situ) PMID:19131555
- mt2 (metallothionein 2): (Pharyngula:Prim-5, RNA in situ) PMID:24989799
- ndrg1a (N-myc downstream regulated 1a): (Segmentation:14-19 somites, RNA in situ) PMID:34665878
- ndrg2 (NDRG family member 2): (Segmentation:14-19 somites, RNA in situ) PMID:34665878
- noc3l (NOC3-like DNA replication regulator): (Larval:Protruding-mouth, RNA in situ) PMID:19097072
- nqo1 (NAD(P)H dehydrogenase, quinone 1): (Pharyngula:Prim-5, RNA in situ) PMID:32889095
- nr5a2 (nuclear receptor subfamily 5, group A, member 2): (Cleavage:8-cell, RNA in situ) PMID:27474396; (Cleavage:2-cell, RNA in situ) PMID:27474396; 1 more
- prps1a (phosphoribosyl pyrophosphate synthetase 1A): (Pharyngula:Prim-5, RNA in situ) PMID:30874365
- rbp4 (retinol binding protein 4, plasma): (Segmentation:14-19 somites, RNA in situ) PMID:17945029; (Segmentation:5-9 somites, RNA in situ) PMID:17945029
- rhcgb (Rh family C glycoprotein b): (Larval:Day 5, RNA in situ) PMID:17686885; (Larval:Day 4, immunohistochemistry) PMID:17686885; 3 more
- rnaset2 (ribonuclease T2): (Pharyngula:Prim-5, RNA in situ) PMID:19619322
- selenop (selenoprotein P): (Pharyngula:Prim-5, RNA in situ) PMID:11122377; (Segmentation:5-9 somites, RNA in situ) PMID:11122377
- serpinc1 (serpin peptidase inhibitor, clade C (antithrombin), member 1): (Hatching:Long-pec, RNA in situ)
- sfrp1b (secreted frizzled-related protein 1b): (Hatching:Long-pec, RNA in situ) PMID:16504595
- slc2a1b (solute carrier family 2 member 1b): (Larval:Protruding-mouth, RNA in situ) PMID:19458281
- slc2a6 (solute carrier family 2 member 6): (Larval:Protruding-mouth, RNA in situ) PMID:19458281
- slc30a7 (solute carrier family 30 member 7): (Cleavage:4-cell, RNA in situ)
- spi1a (Spi-1 proto-oncogene a): (Segmentation:20-25 somites, RNA in situ) PMID:19131555; (Pharyngula:Prim-15, RNA in situ) PMID:19131555; 1 more
- spi1b (Spi-1 proto-oncogene b): (Segmentation:26+ somites, RNA in situ) PMID:33806930; (Segmentation:26+ somites, RNA in situ) PMID:38829886; 2 more
- spns2 (SPNS lysolipid transporter 2, sphingosine-1-phosphate): (Gastrula:Shield, RNA in situ) PMID:19062281
- sybu (syntabulin (syntaxin-interacting)): (Zygote:1-cell, immunohistochemistry) PMID:24967891
- syne2b (spectrin repeat containing, nuclear envelope 2b): (Zygote:1-cell, RNA in situ) PMID:34222245
- tspan18a (tetraspanin 18a): (Segmentation:5-9 somites, RNA in situ) PMID:32694189
- ube2m (ubiquitin conjugating enzyme E2 M): (Cleavage:8-cell, RNA in situ); (Cleavage:4-cell, RNA in situ); 1 more
- vrtn (vertebrae development associated): (Cleavage:2-cell, RNA in situ) PMID:28928283; (Cleavage:32-cell, RNA in situ) PMID:28928283; 1 more
- wnt6a (wingless-type MMTV integration site family, member 6a): (Zygote:1-cell, RNA in situ) PMID:29208373
- wnt8a (wingless-type MMTV integration site family, member 8a): (Zygote:1-cell, RNA in situ) PMID:24967891; (Zygote:1-cell, RNA in situ) PMID:29208373; 5 more
- wu:fb80a07 (wu:fb80a07): (Hatching:Long-pec, RNA in situ); (Larval:Protruding-mouth, RNA in situ)

Further genes annotated to more specific terms (60):
hebp2 dct slc4a1b oclnb slc12a10.2 adipor2 arhgef25b trpv6 foxi3b npas4l ankef1a gata1a slc4a4b slc7a6 tal1 tfec arhgef28a pck2 mmp13a.1 atp1a1a.1 rhag ctsba etsrp hbbe1.1 tktb
edn1 adipoqb selenop2 coro1a ass1 atic flt3 atp1a1a.2 ankef1b rhcgl1 fabp1b.2 rhbg asl dao.2 igfbp5a atp6v1aa vwf ncf1 otc tfa msx3 cps1 bcl2l1 atp6v1ab oclna
rnasel2 clcn2c psap zgc:153018 apoeb adipoqa fkbp10b grna itih2 lmo2
